Organism: Sus scrofa
Source: TISSUES (Jensen lab), experiments channel; confidence from 1 to 5 (part 2 of 3)
Aspect: BrendaTissueOBO

Genes annotated directly: confidence 0, Array, continued:
TAFA3, TAGLN3, TAMALIN, TAMM41, TANGO2, TAPBPL, TAPT1, TARBP2, TARS1, TASOR2, TATDN1, TATDN3, TAX1BP3, TBATA, TBC1D1, TBC1D12, TBC1D14, TBC1D15, TBC1D16, TBC1D17, TBC1D19, TBC1D2B, TBC1D30, TBC1D31, TBC1D32,
TBC1D8, TBC1D8B, TBCB, TBCCD1, TBCE, TBPL1, TBX19, TBX4, TBXAS1, TCEAL1, TCEAL4, TCEANC2, TCERG1, TCF15, TCF23, TCFL5, TCHP, TCTN2, TCTN3, TDRD1, TEFM, TELO2, TENM2, TENM3, TENT4A,
TERF1, TERF2IP, TESK2, TEX10, TEX14, TEX44, TFAP2C, TFCP2L1, TFEB, TFF2, TFIP11, TFPI2, TFPT, TFR2, TGDS, TGFA, TGM5, TGS1, THAP12, THAP3, THAP4, THAP5, THAP7, THBD, THBS3,
THEMIS2, THG1L, THNSL1, THNSL2, THSD1, THSD7A, THTPA, THUMPD2, THYN1, TICRR, TIGAR, TIMM10B, TIMM29, TIMM8B, TINF2, TIPE3, TIPIN, TJAP1, TKTL2, TLCD1, TLCD3B, TLDC2, TLE1, TLE2, TLK2,
TLL1, TLL2, TLN1, TLN2, TLNRD1, TLR5, TLR8, TLR9, TLX1, TM4SF18, TMA16, TMCC2, TMED3, TMEM101, TMEM102, TMEM109, TMEM115, TMEM116, TMEM117, TMEM120B, TMEM126B, TMEM129, TMEM132B, TMEM139, TMEM140,
TMEM144, TMEM145, TMEM151B, TMEM158, TMEM160, TMEM168, TMEM178B, TMEM198, TMEM201, TMEM204, TMEM213, TMEM222, TMEM230, TMEM234, TMEM237, TMEM239, TMEM242, TMEM243, TMEM25, TMEM255B, TMEM26, TMEM263, TMEM266, TMEM268, TMEM37,
TMEM39A, TMEM42, TMEM51, TMEM52, TMEM62, TMEM67, TMOD2, TMPRSS4, TMTC4, TMUB2, TNFRSF17, TNFRSF19, TNFRSF1A, TNFRSF4, TNFSF12, TNFSF15, TNIP1, TNK2, TNN, TNNC1, TNNT1, TNNT2, TNPO1, TNS2, TOMM20L,
TOMM40, TOPORS, TOR1AIP2, TOR2A, TOR4A, TOX3, TP53, TP53BP2, TP53I13, TPBG, TPM4, TPRG1L, TPST2, TPT1, TRAF2, TRAF4, TRAF5, TRAF7, TRAFD1, TRAIP, TRANK1, TRAPPC11, TRAPPC12, TRAPPC13, TRAPPC14,
TREM1, TRIM13, TRIM14, TRIM15, TRIM21, TRIM24, TRIM26, TRIM27, TRIM35, TRIM4, TRIM41, TRIM45, TRIM65, TRIM68, TRIM72, TRIO, TRMT10B, TRMT13, TRMT2B, TRMT9B, TRNAU1AP, TRNT1, TRPC4, TRPM6, TRPV5,
TRUB2, TSC2, TSEN34, TSPAN1, TSPAN11, TSPAN12, TSPAN13, TSPAN7, TSPO, TSPO2, TSR2, TSR3, TSSK4, TSTD1, TSTD2, TSTD3, TTBK2, TTC23, TTC24, TTC27, TTC38, TTC4, TTC5, TTC7A, TTC9B,
TTF1, TTF2, TTI1, TTLL3, TTLL7, TTR, TTYH2, TUB, TUBGCP2, TUBGCP3, TUBGCP5, TUBGCP6, TUSC1, TXNDC17, TXNRD2, TXNRD3, TYW5, UBA5, UBASH3B, UBE2C, UBE2G2, UBE2J2, UBE2L6, UBE2O, UBE2QL1,
UBE2T, UBE2V1, UBE3A, UBN1, UBOX5, UBR7, UBTD1, UBTF, UCK1, UCP2, UCP3, UFM1, UFSP2, UHRF2, UIMC1, ULK2, UNC119, UNC13B, UNC13D, UNC45A, UNC80, UNCX, UNG, UNKL, UPB1,
UPF2, UPK2, UPK3BL2, UPTI, URB2, URM1, UROD, USB1, USF2, USP11, USP19, USP21, USP28, USP35, USP36, USP47, USP5, UTF1, UTP14A, UTP18, UTP20, UTP6, UXT, VAMP1, VAMP2,
VANGL2, VASH2, VAT1L, VCAM1, VDAC1, VEGFD, VENTX, VGLL4, VIL1, VILL, VIPAS39, VIPR1, VIPR2, VMO1, VPS11, VPS13A, VPS16, VPS18, VPS26C, VPS33A, VPS37D, VPS8, VRK1, VRK3, VSTM2A,
VTI1B, VWA2, VWF, WAP, WBP2, WDCP, WDHD1, WDR11, WDR24, WDR3, WDR33, WDR35, WDR37, WDR38, WDR45, WDR46, WDR6, WDR62, WDR76, WDR77, WDR87, WFDC3, WHAMM, WIPF3, WIPI1,
WNK3, WNT1, WNT2B, WNT3, WNT5A, WNT5B, WNT7A, WNT9B, WRAP53, WRAP73, WRNIP1, WWC2, XKR4, XPA, XPO4, XPR1, XRCC1, XRCC3, XRCC6, XRRA1, XYLB, XYLT1, YBX2, YDJC, YIF1B,
YKT6, YLPM1, ZAN, ZBTB1, ZBTB10, ZBTB18, ZBTB2, ZBTB26, ZBTB35, ZBTB48, ZBTB8A, ZBTB8B, ZC2HC1A, ZC3H12B, ZC3H12C, ZC3H12D, ZC3H3, ZC3H4, ZC3H6, ZC3HC1, ZCCHC4, ZCCHC8, ZDHHC14, ZDHHC18, ZDHHC2,
ZDHHC23, ZDHHC7, ZEB1, ZER1, ZFAND2A, ZFHX4, ZFP1, ZFP30, ZFP92, ZFPM2, ZFTRAF1, ZFYVE26, ZFYVE27, ZIC3, ZKSCAN4, ZKSCAN8, ZMAT3, ZMAT5, ZMPSTE24, ZNF134, ZNF142, ZNF143, ZNF146, ZNF174, ZNF18,
ZNF182, ZNF184, ZNF2, ZNF205, ZNF213, ZNF23, ZNF239, ZNF250, ZNF26, ZNF268, ZNF274, ZNF276, ZNF277, ZNF281, ZNF283, ZNF287, ZNF318, ZNF335, ZNF34, ZNF346, ZNF365, ZNF395, ZNF423, ZNF428, ZNF438,
ZNF445, ZNF449, ZNF45, ZNF451, ZNF467, ZNF48, ZNF511, ZNF512, ZNF516, ZNF518A, ZNF521, ZNF536, ZNF541, ZNF572, ZNF582, ZNF613, ZNF629, ZNF646, ZNF648, ZNF655, ZNF671, ZNF674, ZNF684, ZNF687, ZNF689,
ZNF697, ZNF7, ZNF70, ZNF711, ZNF740, ZNF76, ZNF770, ZNF777, ZNF787, ZNF79, ZNF792, ZNF81, ZNF830, ZNF831, ZNF839, ZNG1, ZSCAN26, ZSWIM6, ZSWIM8, ZUP1, ZW10, ZWILCH

Genes annotated directly: confidence 1, Array (4188):
OPTN, HS2ST1, PRRT3, GTPBP2, FAXC, SNX3, PEG3, COMMD1, STT3B, PARG, SMARCC2, HERC2, GALNS, MARCHF6, IFT52, HK1, CDCP1, AAR2, CDCA7L, STX7, RRP15, ARNT, CXADR, BCL11B, SUOX,
NDUFS2, SYMPK, IPO13, PIP4K2C, PPP1R15B, DLST, ALCAM, NASP, NDUFA10, DHDDS, HIRA, CABIN1, TRDMT1, RAPGEF2, BCOR, PELI2, NRDC, TSKU, OR6V1, MIR338, FCF1, PYURF, SDF2, UBE3B, ALKBH5,
FOXP2, ACSS3, UBR3, TUT7, HIF1AN, ZNF706, IL17F, SRXN1, SLC37A1, HDAC4, NPC2, PPIL2, UBR1, TNC, F1RIK6_PIG, F8, TRIP11, KLF8, A0A286ZS34_PIG, SNX17, C12orf4, ZBTB22, UFC1, SENP5, LSM14A,
SLC16A1, A0A5G2RBJ3_PIG, PRPF6, FOXP3, MTR, PDCD4, FAP, EEF1D, ING4, SLTM, KANK4, VIRMA, STK38, PBX1, BMAL2, DNAJB3, PDK3, NKAPD1, GUCY1B1, GPC3, TRAF3IP2, PSMB7, SNRPD2, ANTXR2, ABCC9,
COG8, FMO1, MARCHF5, NCS1, SGCA, PPP1R3B, KIT, MESP2, TSPAN14, ERGIC3, KIFAP3, NFYC, EPC2, MTREX, PLEKHA6, ANXA4, CIDEB, TRAM1, LIX1L, PARM1, KDM5A, LAMP1, AKTIP, PPP1R3A, TIAL1,
CIART, SULT2B1, CRB2, NUP133, AAGAB, DGCR8, DNAJB5, NDUFA5, ZNF280C, NEK1, ATE1, TOMM34, CSRP2, TMEM278, BOLA3, SUFU, CTRC, UHMK1, SKIC2, TMEM167B, NEBL, TXNRD1, NECTIN1, LIPG, COL17A1,
KANSL2, ASAP3, DET1, COX7A2, TMEM259, FUT8, TNS3, EFEMP1, EPC1, TPPP, SEC23A, RBM17, HNRNPC, TMEM185A, UBE2Z, EHMT2, PLEKHA5, TSC22D2, PDS5B, POLD3, NUP153, RTCB, MYOZ3, IRAK2, LRRC2,
SRRT, TCAF1, DNAJB11, PRR13, MBIP, PKD2, MED9, UVRAG, RIPK2, DHRS3, ARRB2, LSG1, NCOA3, DHX57, SRSF6, KCTD20, MAN1A1, DCTD, CC2D2A, ARHGEF10L, STAG2, WDR55, KLK1, DDIT4L, KDM2A,
WDR59, GK5, PLIN4, FOXP4, MAOA, MID2, ANAPC2, PFKP, GGCX, IVD, NOP53, DPP9, ZNF514, CCDC82, MSI2, NDUFB11, DNAJC21, CHMP4A, SAP30L, MTO1, SYF2, UBE2N, ELP2, ANKRD28, FAM114A2,
NDUFB9, WDR75, PRKAR2B, ssc-miR-30a-5p, ZNF280B, DDIT3, HHAT, CXXC1, MGST3, CACNG8, DLL1, PRMT2, HIC2, BPNT2, ATP13A4, CBFA2T2, EIF4ENIF1, SLC5A1, PLXNB1, DPP8, ARPC5L, ATP6V0D1, LRRC57, CREM, GALNT3,
TDP2, TSPAN9, WSB2, HMG20A, KLHL28, PHB2, FGFR1OP2, CPLANE1, SIK1, GOLGA3, MAGT1, TVP23C, PABPN1L, CHMP2A, CAPN6, TTC39A, GPBP1, CDK19, CHUK, ZNF398, FPGS, DNAJC7, YIPF1, ISG15, ESRRG,
SOCS3, ATG2B, SLC16A12, LAS1L, TMBIM1, TBC1D23, SPO11, NEURL1, ND6, TWSG1, MRPL50, PLPP2, STON2, MAP3K7, KMT5A, MAML3, MAP1B, CSNK1G1, TTC1, GPC6, C1QL4, CALCRL, OR13G1, CEP85, RALA,
PIGO, SLC8B1, ATXN7, ZMYM2, CDKN1B, ETV3, CD44, LARP4B, POPDC2, RAP1GAP, CDC34, BAG5, TOM1L1, ANAPC7, ALDH1A1, LOC102159861, POLR3K, RAB9A, AKIRIN1, TTK, GHSR, PLP1, PRPS1, TRIT1, MMP16,
GPM6B, RELT, IGF2R, TRMT6, COL8A1, AGPAT4, A2M, PSMD10, UTP4, DLGAP4, LMBR1, CUL2, TACC1, SSBP4, ITGB6, GOLM1, ADGRD1, RELCH, KCNQ5, GRIN2C, SZRD1, BRCA1, OAT, MAPK1IP1L, PGRMC1,
UBXN2B, ERGIC1, AIFM2, MAPK8, C20orf194, OTUD4, MPHOSPH9, SRGAP2, ATP6V1B1, SYNGAP1, GSG1L, BRD4, POSTN, MCAT, H2AC12, RBM15, CTF1, SETD1B, BLTP1, FBXW4, ATP6V1F, VEZF1, IFT46, NRF1, DNAJA1,
MCM8, TMEM184B, NKRF, MARVELD3, PDZD8, EEF2, ADCYAP1R1, FRMPD1, HSF2BP, CYB561, POLR2A, RYR2, ZFP36L2, SLCO2A1, TTC31, PPIL3, LIG3, AEBP1, CDK2AP1, SLC71A1, SMAP1, RFK, CASZ1, HEATR5B, CCDC90B,
AKAP9, NIPBL, FIP1L1, SMIM15, RABIF, UGT1A6, MYNN, MTUS1, USP38, PCNX4, CDH22, RFC4, MIR383, LHPP, EPHX3, MIR95, SCAMP2, NLRP12, LOC100154179, CIB1, CGNL1, BASP1, CDK10, CCT2, CHAC1,
TARDBP, LANCL2, IRS1, PRORP, TPX2, BROX, COX10, ALDH18A1, PWP1, SCRN2, TLE4, ITGA9, WWC1, VAX1, SLC2A5, MALT1, PITPNA, RARS1, PRM1, TLCD3A, DLD, CHURC1, ATP5MG, DYNLT1, NUBP1,
WDR7, RAMP2, PLAGL1, RPP21, ATP8B1, PRR30, NIPSNAP1, HSPA14, RAN, PTPN21, SELENOP, ACTR3B, FCN2, ZCCHC24, ACP5, MIR935, CENPK, ANGEL1, SERPINH1, MOSPD3, HIP1R, SOCS4, SLC35A2, NMNAT2, SMC6,
RNF170, THSD4, P4HA1, ANKRD49, PERM1, AMD1, DKK2, FBXW5, DYNC1LI2, ANPEP, INTS14, MRPS26, LIPA, FEN1, TP53RK, EDC3, ZKSCAN1, FGD4, ATRN, ACVR2B, RCN2, SRCAP, TTPAL, ANK2, PSMD1,
SORBS1, TAL1, ATG9B, ZFP14, ZCCHC14, RERE, SLC37A4, RAB22A, TGM2, IAH1, RNASE1, HCCS, U2SURP, SCAF11, SRL, F1RNZ2_PIG, GPRIN1, SH2B3, MTMR3, MEMO1, PAPSS2, NME6, NIPSNAP3A, MATN4, CYC1,
FXR1, MROH1, MIR23A, ERBB2, INPP1, FAM204A, GORASP1, GTF3C5, RET, PLEKHG6, CDKN1A, BMP7, ME1, DESI1, MFAP5, RBBP7, RTCA, FOXJ3, RSPRY1, SEC24B, INHA, MARF1, TSEN15, SCAI, ENTPD7,
PPP1R13L, GSPT1, RFWD3, ASAP2, BCAT1, KCNJ3, NICN1, HDAC2, UBXN7, HDAC6, KRT75, ANO6, ITGA10, DRAM2, LSM1, ZHX1, USP54, ALS2, EDNRB, ssc-miR-296-5p, VKORC1, NEDD8, INTS12, DYNC1I2, SEC24D,
TAF4, SHISA5, ELOB, ENSA, CEP68, DUSP11, PLPP5, GGA1, MITF, NPC1, DIP2B, PLXDC1, IFNGR1, FOXN4, COQ4, SPHK1, NT5C, IL6ST, PCCB, TCF7L2, CIB2, TTC13, PTPN3, UBE2D4, CNPPD1,
ABHD17C, DBT, SMARCC1, GLI1, ZC3H15, ZC3H13, SH3GLB1, SYPL1, TXNDC11, PDLIM3, ZBTB6, CADM1, OTULIN, FKBP4, ARRB1, CKAP2, ZNF217, CEP95, SPG7, KCNIP2, CSTF2T, MYO18B, PGD, MIR7-2, TTBK1,
PGM1, ANLN, PTPRG, ACAD11, BTBD1, PAFAH1B2, GPANK1, EHF, LYST, TRPC4AP, STAT5B, TBC1D13, SEC23IP, MR1, SCARA5, CEP350, PLA2G3, SNORC, SACM1L, SRSF11, UQCRFS1, GNB5, LAMTOR1, NCBP3, TMEFF2,
GP1BB, PARP2, RHBDF1, FZD4, HECTD2, CRYZL1, TRMT10A, TNXB, PCYT1A, RPP30, SPOP, MIR133B, LRP6, CENPI, ENOPH1, BCL2L1, SH3PXD2B, SLC35E3, HABP4, ROCK2, EEF1AKMT3, KCTD2, FSCN1, ELP3, COPZ2,
STAG1, CALCOCO1, ELF2, TMEM184A, TYMS, TMEM41B, GLCE, SOD2, PCOLCE, USP45, PGM5, SMOX, STOM, SC5D, WASHC1, CRABP2, SLC35E4, APCDD1L, CAMSAP2, MACC1, ATP8A1, ARAF, SHC1, ZNF565, COL22A1,
COQ6, ssc-miR-1249, ECHDC2, RLIM, GABARAPL2, FCER1G, STK17A, SESTD1, CILK1, TMEM231, TNRC6B, TMEM184C, DNASE1L1, CSMD1, MIA3, PTPN14, SUN2, PLCD3, MRPL49, TRABD, ASIC1, KANSL1, TRIM23, OPHN1, CLN8,
CYBRD1, SLC16A5, ARHGAP42, PRPF39, CREB5, PDGFD, ARIH2, RRAS, SFXN4, MIR342, TUSC3, CD55, LOC100511937, CEBPA, SUPT4H1, BRD7, MT1A, SIK3, KPNA3, DOCK1, A0A5G2QBT0_PIG, CARNMT1, MFGE8, ASCC1, HERC1,
FITM2, HIGD2A, LOC100524873, HELB, TRAPPC8, ARPC1B, NDEL1, IKZF4, GNL3L, SLC5A9, PSME4, LYZL6, LMBRD2, CDC27, TET3, KDM5B, RPP40, FBXO9, RSL1D1, LOC100522569, STX18, ZBTB39, LPO, KIZ, SAR1A,
SKA2, PARVA, TMEM165, MAD2L1BP, BMP2K, CHM, TUBGCP4, STIL, DELE1, MBTPS1, ATP9B, AP5S1, RIC1, RBM18, CNDP2, TDG, MAU2, CENPM, THOC2, RELL1, ZNF609, TES, BCAT2, ALPK1, C15orf48,
ULK1, ZGPAT, ERLEC1, INTS2, PECR, LRRFIP2, GAREM1, SPPL2A, ABHD5, PEA15, ASB1, SLC10A3, LRRC1, KDM4A, RAP2C, ZMIZ2, RHOA, TREX2, RPL13A, CCT8, ZFAND3, EHD4, HOXC13, STRBP, VLDLR,
ITGB5, ERCC6L2, TCF25, N4BP3, BACH1, NPR1, PPP3R1, RAD21, INTS6, PIP4P1, CDC25B, ARHGAP31, PANK3, PSMA3, CPSF6, UTP25, SLA-DQB1, MAP3K1, RHOJ, IER3IP1, CLPB, UBXN4, CLPX, TCEANC, TAGLN,
PSMF1, PRKAG1, WSB1, TAF1B, AASDH, NHEJ1, NSDHL, TTLL5, RBM22, ARFIP1, CAPG, TOR1AIP1, ABCG2A, CRHR1, CLTC, CCDC97, TGM3, ADCY9, RELN, TMEM43, ACADS, HNRNPA2B1, ZBTB47, PNPLA1, THOC7,
KERA, RHNO1, GTF2H2C, C2orf76, PECAM1, XK, ANKRD6, TRIM33, CPE, MYCBP2, SMARCAD1, RPP38, CARHSP1, MIOS, SHTN1, ACTR8, RUFY2, ZBTB7A, RPL7, MPDU1, VCF1, GCLM, MANF, SAMD8, HOMER2,
TLR2, COPG2, GSTK1, TRAPPC2B, AP4S1, ECH1, PUM1, UBL7, KIF16B, SLC30A4, A0A287ATV8_PIG, DNMBP, PARD6B, HES7, CYB5A, AAMP, ZFHX3, ETS2, SLC35A5, PTPRZ1, ANXA6, S100A6, VASH1, NID1, MSH4,
SET, CWF19L2, TMEM87A, NOL12, CUL4B, MYBL1, ANO10, SLC30A6, ZNF362, OCIAD2, GID8, CD274, A0A5G2QCF0_PIG, ZNF148, AP2B1, CYP4B1, LOC102165849, CLN6, EDRF1, LIPH, TUFT1, DHX16, FAM199X, VPS41, KAT6A,
LCAT, CNNM3, PCLAF, HUS1, BACE2, SCAMP3, HEATR1, SLC25A36, EHD1, PIGN, TUBB4A, LOC100524144, RAB31, PRCP, FBXL4, KIF3C, LOC100156664, FBXO42, MTIF2, LMNB2, NOL3, PPP2CB, BBC3, CHD2, LEMD3,
TRIM62, PHB1, CLDN5, COG2, RAB15, GFUS, CD2AP, C1QTNF1, PLEKHM1, PDK2, TCP1, SEC23B, EMC8, WWP2, MTSS1, LOC100157018, LONP2, RAB18, ARPC4, PLAC9, GLB1L, ZNF606, NNT, NGLY1, ESCO1,
SLC30A1, PISD, VPS13B, APBB2, CASC3, TRERF1, TMEM255A, OTUD5, NUCB1, ALDH2, PDE6D, PAQR5, DAB2IP, LOC100516036, NDUFB5, CYTH2, PPP2R5C, KIAA1671, SNX27, PPIG, GALNT10, CABLES1, LOC100737265, UBE4B, MON2,
NFS1, NOC3L, MRC2, GBA1, FGD1, NNAT, SERTAD3, ICE1, PDIA6, PUF60, ssc-miR-455-3p, BLTP3A, IL17RA, USF3, AHCTF1, KIF1C, HSD17B10, PPIB, TFAM, YIPF2, EIF4A3, GMPR, SYNE2, NECAP2, JPH1,
NAPA, REPIN1, RWDD4, UBXN1, RCL1, ASPDH, THEM5, VPS35L, PAXBP1, TNFAIP3, GNPTG, CNNM2, TMEM70, INPP4A, SYNM, SPAG9, DIABLO, DOP1A, FBRSL1, VPS13D, NUDCD1, B4GALNT1, RBFOX1, BNC2, EDEM3,
ARL8B, CCNT1, MGP, NABP2, CKB, GPR107, ORMDL2, SLA2, SCMH1, THUMPD3, TMTC3, NRBP1, PKP4, MRPL53, RBM10, MRM1, LOC110257159, KCNE5, SLC8A3, COG7, MRPL19, SLC8A1, PRKCH, LUZP1, ARL6IP1,
MAPKAPK5, SGK1, TRAPPC4, ANKRD50, RPF2, TRAK2, SIKE1, CAMKK2, PARP16, ETFA, MIF, TWF1, VSIG10L, MGLL, PHF19, P4HA3, MRPS35, IGFBP2, TBX3, EAPP, USP40, MIR107, PABIR2, ADAM9, COQ10B,
VAC14, SUPT3H, IMP4, TIAM1, CHMP3, ST7, HIBADH, TGFBRAP1, ZDHHC20, RBBP6, VAPA, MEGF6, CROT, NSFL1C, SIGIRR, CDS2, FBXO30, PLXNB3, EIF4E3, RTF1, CCDC47, NTRK2, HDDC3, FERMT1, MIR149,
ALG3, IARS1, SLC1A5, ILK, TARBP1, C1orf198, ICMT, COPS4, WDR19, FOXA1, RNGTT, PPP4R3A, CHCHD10, MAP4K3, A0A287B6B5_PIG, NREP, RPS27, PHTF2, FBXO33, CNOT9, GRK5, MED23, METRNL, DCTN2, BCL2L11,
LOC100738056, GRAMD1C, CUTA, DENND1A, ARFGEF1, HBB, LOC100622780, LOC110257935, MCCC2, HSPG2, BOD1L1, OXCT1, INPP5J, GUCA2B, TADA3, SRD5A1, ACVR1, TNFRSF1B, GFRA1, OAS2, DMKN, OSBPL1A, STAT1, ZNF462, A0A287B5Q2_PIG,
POLR2B, BMS1, EXOC6B, PAOX, JTB, TTL, FBXO8, POLB, RAPGEF4, STX6, MIR27A, GMPPA, SNAP29, NT5DC1, SGCG, KIF1B, GPT2, TSPYL2, A0A287AW63_PIG, CNKSR3, SMC3, TM9SF2, MTCH1, TANC1, F1RW79_PIG,
SLC22A23, GRB14, TAF2, HADHB, CDK6, PREX1, MRPL43, SRP68, EP300, PLD2, TEX264, FAM174B, SCAF8, CAMK1D, SKP2, JAG2, PDCL3, N4BP2, CAPZA1, CD63, WASHC4, NXT2, TTC3, PCDH7, CSTF3,
SLC35B3, PPP6C, MIR210, KCNN3, MME, RBM6, IRF3, ETS1, FILIP1L, CACNA2D1, GLS, ANKIB1, AURKB, RIMKLB, DCP1A, NMRK2, MIS18BP1, REEP3, BCLAF3, KTI12, INVS, DDX50, METTL25, USP1, SNX29,
CZIB, ABCC10, MYBL2, OLFML2A, DBNL, USPL1, EMX2, ALG8, PIAS3, APPBP2, NEO1, ARL2, ASPNAT, STAT2, FANK1, DNAJB12, FUNDC2, LAMA2-2, TIMCC, LHX8, FRMD4A, TEK, THRB, TRPV3, GYPC,
TIMM22, SLC6A14, DTNB, AKAP11, LRRC58, CAB39L, THOC6, DDX47, CYGB, MAZ, KLHDC2, LXN, ALDH9A1, STXBP5, TP53BP1, ITGA3, STK35, ATG7, ACP2, MSL2, FIS1, TNPO3, ACVR2A, IL36R, B3GALNT2,
ASXL2, AHI1, ERC1, RBL2, USP30, AGPS, ANP32A, CMAS, TFRC, RHOH, GFM1, UROS, HCFC1R1, PI4KB, TUFM, SRGN, LOC100153598, ASB5, GSTA4, TBC1D5, MTA3, NIPAL3, ATIC, OFD1, ANAPC5,
PRMT5, ETFRF1, RNF144B, USO1, NR2F2, AARS1, RPL21, SLC7A9, MPLKIP, POLR3D, GSTM3, MYC, MGMT, KMT2C, RNF2, PEAK1, PXMP4, MDM4, AVPI1, WDTC1, OSR1, PIM1, KLHL22, PDGFRA, POU2F1,
CHMP5, VPS54, NONO, KDM5C, INTS9, EMP3, BNIPL, MADD, TNFRSF12A, ANKRD52, SRSF7, ATP13A3, TSNAX, ZNF800, CLUH, KPTN, BICDL1, PRUNE1, PTGIS, TAF5L, SNX5, DHX15, NTAQ1, FAM20B, KAT14,
PWWP3B, C1orf56, TIA1, ADAM15, RBM26, YPEL5, RNF224, COX7C, THOC1, PAQR3, CNRIP1, FMR1, ABCB9, B4GAT1, LRRC27, AVEN, TRIM7, ELOVL1, CALCOCO2, MRPS18A, VTN, E2F4, RBM5, ST3GAL2, SACK1D,
FLRT2, WNT10B, FMOD, NEDD1, TRPC1, AFG2A, PTPRK, ANKRD27, FOXJ1, LOC100152428, RBMS2, GTF2E2, NDUFA8, USP12, SMARCA4, PIK3C2A, HMGB1, EPHX1, PPP1R9A, PLEK2, UTRN, CLDN3, ZBTB16, DECR1, CCNB2,
IRAK3, GOPC, RBM48, CREB3L2, TRIB1, BSCL2, GGTA1, NCOR2, PTPRS, NUP50, SNX19, DPCD, EGFL8, ATP1A4, MIR130B, MBD2, PABPC4, SLC2A12, MYADM, SYTL1, SSH1, FGFBP1, MIR503, EFS, FAM102A,
UBXN2A, RPAP2, TBC1D22B, JAZF1, IFI30, NAALADL2, MIR326, ZFAND5, ATPAF2, PHETA1, GCLC, SBNO1, RNASET2, PDCL, CCDC43, NPAS2, VSIG8, INTS3, DHRS7C, EBP, GPS2, LSMEM2, NRARP, RICTOR, TM2D3,
TGM7, RPS25, NTN4, SOX17, UPP1, TPP2, E2F6, MAVS, NUP98, PLEKHB2, MPPE1, FGL2, PLPP4, DESI2, RASIP1, SNRPA, TMX1, CDK13, BRICD5, CCDC149, GTF2IRD1, KRT10, XRCC5, VTA1, PEBP1,
RFX7, NFKBIL1, PLBD2, CHD6, DDR2, TRIM66, TMEM175, LOC102162486, KYAT3, STK17B, UPRT, C11orf52, NCSTN, UQCC2, WDR12, SPECC1L, CDKN2A, UNC45B, DYRK1B, SPRED2, C2orf88, WDR47, FBXW11, TNPO2, SLC35B4,
CCDC120, GRB2, SCARA3, SLA-DMA, CD86, UTP11, TMEM63A, NBN, WDR13, NKTR, RETREG2, APOA4, RAB11FIP1, ACBD3, C8orf37, FUT2, ANKFY1, MED8, TRAF1, GLMN, PRSS22, KRT27, BUD13, COX5B, SETD2,
SCN1B, RAP1GAP2, GPBP1L1, IKBKB, COPS5, MFSD8, TM9SF4, TRRAP, LIAS, LOC110258620, EXPH5, ITGA6, FBXO22, CREB1, CHORDC1, NAXE, MRPL3, ZNF24, VSIR, TMEM229B, EIF2B3, EXTL3, ELL2, CD68, ADGRG6,
GFPT1, HLF, CDK7, SLC1A3, P2RX5, UGGT1, SMARCA2, EDF1, ZDHHC9, ATOSA, KCNQ4, GTPBP1, VPS52, ZDHHC15, ABCA5, NT5DC2, TUBB2B, ANOS1-2, ADAMTS10, RCAN1, SEC62, ABCF3, ARL1, DYNLT3, GPAA1,
NAB2, SMG5, RNPEPL1, WWOX, SMO, NPPC, MORC2, COA4, DNMT3B, SMG7, ATP2B3, MCM3AP, OGT, ARG2, SRP54, TMEM203, MIR182, PLPBP, ENTPD4, MYLK4, ZNF518B, SLC33A2, SGPP2, LOC100524431, EXOSC10,
TBCK, ACBD5, LOC100157955, MYO5B, RALGPS2, ZC3H7A, RPRD1B, TOX4, GLIS2, COL14A1, RIN3, UFL1, POLH, EMC3, RPS8, WSCD1, DFFA, PEPD, CACNG4, TEX261, RGMA, RTL1, RCOR1, ARHGEF6, LRRIQ4,
DPY19L3, SFMBT2, SHANK1, PHLPP1, TYSND1, ITGB1, PAQR6, CIC, INO80D, DCAF12, NGFR, RASAL2, GBA2, ASB15, RNFT2, ITSN1, RNF115, ZNF75D, ASB13, POLDIP2, DNAJC14, GIT1, JAG1, RIC8B, PARP8,
ICA1L, HS6ST2, POGZ, LAMB2, EMC1, PSMD12, SMPD3, ESF1, DHX35, GNB2, ZXDC, MINDY3, AP5Z1, BICRAL, PEX1, PGS1, ZMYND11, RNF38, RNF5, CCT6A, DDAH1, BCAS1, POLR3GL, MTFR1L, DNAJA4,
AP1B1, HMOX2, COG4, ARID1B, MLLT10, IL1A, MCU, ABLIM2, ASB7, NAMPT, MOB4, MRPS22, XIAP, TXLNG, CNOT8, ATN1, A0A5G2QK97_PIG, SPRYD7, DAGLA, GARS1, GPATCH2L, ACIN1, RPS6KC1, SCD, DNAJC8,
LRATD2, COQ2, PYGO1, PANK2, GNG2, MPP7, RBM8A, ZRANB2, SRPX, TAB3, LIN7C, DAB2, CES1, RNF13, LOC100738642, OSTC, KIF11, CHCHD3, PCDH1, OSBPL3, MYBPC2, LDAH, LOC100514909, CTNS, RFC3,
UBA6, PLA2G4E, CD276, CTSA, MINDY1, LOC100153340, GLYR1, RMP64, LTBP1, CHPT1, PPTC7, BCR, DOCK9, IPO8, AUH, DDX10, CRBN, DCAF17, AHCY, SREK1IP1, KAT8, BPNT1, OMD, GOLIM4, CTH,
MCEE, PFKFB3, OGFRL1, MYOM1, MIR320, TNS4, MTF2, LIN37, C6orf89, EMG1, IMMT, TMX4, SNX7, GRIA3, METTL3, POT1, CRIM1, LTA, DPP6, PIK3AP1, AUTS2, LHFPL4, MICAL2, TUBA8, BTAF1,
P4HA2, ABHD1, MED1, AMFR, RBCK1, KCNJ15, GRIFIN, PKNOX2, GAS7, CCNY, REPS2, HAND2, CYP27A1, IGF2BP2, CHST2, ALOX12B, HEXIM1, MAP3K2, CRYL1, ERLIN2, ZEB2, DEF8, GINM1, SLC39A11, CORO1C,
PI4K2A, QSOX1, CHCHD2, TMBIM4, GTF2I, CRISPLD2, MGA, AK4, NPEPL1, MRPL13, DUSP10, GPHN, SCO1, RRBP1, DCAF8, GCN1, ZNF385A, NDUFB2, SPRED1, TMEM182, TSHZ1, RPL32, NT5E, SMTNL2, SLC35B1,
ERG, GAP43, TIPRL, CCSAP, JMY, ACAT1, LOC100154182, AMMECR1, UXS1, DCT, SYNC, ABCC1, PFAS, PCDH9, LRRC20, UBALD1, CAMSAP1, LOC100124654, SLCO3A1, DERL1, LTN1, PRIMA1, TOP1, MRPL35, DNAJC13,
SS18, AGO4, CELF2, CDC42BPA, AEBP2, MAPK10, PTPN9, PDK1, KLHDC10, F1SCQ0_PIG, TRAPPC9, F1RN91_PIG, LANCL1, VWA5B2, MAGED1, LUC7L, ATP23, GOLGA1, S100A16, PDIA4, RDH11, EMC2, C1orf74, PHF2, PANK1,
SLC38A12, C2CD2, NAA15, TOMM20, CHD4, LOC106506400, RNF103, LOC100515534, RAB8B, ENAH, TKT, MICAL3, LMNA, VARS2, BFAR, WRN, QPRT, SRSF2, WDR25, GATAD2B, SLC25A26, GOSR2, TIMP3, CNTF, ERAL1,
PRKCQ, CFL2, CHMP4C, SCD5, SDR16C5, SMPD4, ZMYM4, LRCH4, TTLL12, BYSL, PCF11, LIMD1, ECHS1, JPT1, DARS1, CFH, NEK4, SLC2A10, TNS1, PFN1, CCT5, LYVE1, MYSM1, LAMA4, LAMTOR4,
NDUFS7, USP8, OSMR, SLA-11, NIFK, CTDSP2, PTGS1, IQSEC1, KAT7, PON2, ITM2C, SUPT20H, PRSS36, SRSF9, IL4R, NEK9, MBNL2, VMA12, ARPIN, RHEB, FURIN, PITRM1, LIN54, S100A2, PGLYRP4,
HDAC7, POLR2M, DDX54, FKBP15, UTP23, RBM24, MIF4GD, RFX1, DCAF1, LIMA1, SH3RF1, ST7L, PDLIM5, SAP30BP, MIR192, POFUT4, I3L9Z6_PIG, IZUMO1, SLC25A21, ATP6V0A2, TMEM47, TRIM8, LRPAP1, PPP1R1A, BECN1,
CTNNBIP1, NECTIN4, SSBP1, ZNRF3, PIGA, SS18L2, WDFY3, FLNB, PNPLA2, CTSZ, ZZZ3, HPS3, HECTD3, ATP5MF, PCMT1, IL20RA, CDK12, APMAP, MTMR7, H2AC20, ZNF326, MARK4, LRCH1, GNG10, UBE2W,
FAM117B, GTF3C3, PPP2R2A, SNRNP200, MIEF1, NBL1, ARHGEF26, C1QTNF2, FUS, CDK5RAP3, SLC9A6, RIF1, EIF3E, SUPV3L1, RLF, NOTCH4, NCK1, CIAO2B, ADD1, HACE1, ATP6AP2, DENND2D, DENND4C, BBLN, CDNF,
IL1R1, ANGPTL1, SLC39A9, AKT1S1, SLCO5A1, CRLF3, GALT, ATP1B3, GAMT, MFSD11, NUAK1, CRYBB3, MAPK6, MFNG, STK24, STAT5A, FZD5, PSMC5, APOD, AGAP1, PTTG1IP, DIP2C, ZDHHC17, JADE2, PHLDA1,
NCAM1, MAP3K3, KATNA1, SLC2A3, PPM1L, PTPRA, RHOT1, EMP2, FRMD4B, ETHE1, SLPI, DEPDC5, RASA2, GPX4, GK, KAT6B, KITLG, TANC2, CASTOR1, SOCS6, WASF2, SP6, FYRD1, ARSL, SH3KBP1,
ASNS, DIAPH3, PHF11, UACA, EFCAB14, ZBTB11, SOS1, ACP3, ARMCX3, ABRAXAS2, KIF2A, ACTL6A, SPRY1, IGFBP7, ATL3, UBFD1, KDM6A, USP13, TCEA1, FBXO3, CLIC4, LAMB1, PUS7, HNF4A, TSC1,
DGKA, TMEM106B, METTL16, UBD, SRSF10, TMEM181, RNLS, DVL1, TMEM65, NIF3L1, SMYD2, NKAIN1, IMPA1, STX5, CLEC16A, KCNMB1, RBP1, NDUFB4, MLXIP, AP4E1, NEMF, XRN1, PLK1, DLX3, DENND5A,
HCN3, APOO, PIGB, LEF1, FGD3, TMLHE, GLO1, TGFB2, DGKH, SLA-6, INPP5B, ADH5, ZNF329, CRAT, WBP11, ADAMTS13, RNF26, SLC25A37, VHL, CERS2, PAK6, STARD3, CPLX1, ZBTB20, SRBD1,
NR2C2, DTNBP1, MADCAM1, GABBR1, NDUFB1, LUC7L3, RAPGEF1, RPRD2, GTF3C6, AIF1, IRAK1, SIDT2, RABEP1, FOXO1, PCSK6, AHCYL1, CD209, KIF21A, MRPS24, SLC25A43, HP1BP3, GAS2L3, SLC35G1, GTF2B, GTF2H3,
PITPNM2, SMAD2, GLRX5, JMJD7, NEK7, CERS5, SARAF, FKBP5, NR1D1, NDUFS6, CXCL16, CAMK2D, ACTN1, RAPGEF5, ELL, RMDN1, HSF4, DUSP3, CHIC2, STARD7, ARPC3, CCDC39, CD79A, ITGB2, CPEB3,
POPDC3, ZNF292, ALAS1, LRRC47, VBP1, PLCD1, TMTC1, WT1, PLXNC1, DR1, MGRN1, CNOT2, EPN3, NTN1, IGF2BP3, FASTKD4, PTPN1, ANK3, CCT7, PHC3, TM4SF20, MED15, EREG, F1SDC8_PIG, ENOSF1,
GZMB, PPP1R15A, MANBAL, ZCCHC2, PRKD2, SESN3, BCL11A, PPP6R1, TCF4, EXT1, SNX13, IKBKE, DCHS1, ATP10D, ADGRA2, LEO1, HDAC5, BBX, RNF149, SLC44A4, EYA3, NIT1, CSDC2, RANBP1, SLC2A8,
LDLRAP1, TNRC6A, ABCF1, ATXN3, SERINC1, RNASEH2B, RIDA, OGFOD1, UNC5B, LIPM, DENND4A, RBM7, ABCB10, GNL2, ANXA9, MTHFR, CTSV, ARID1A, MET, CBX5, NELFE, SNRNP40, ZNF862, UBE2Q1, RGL2,
RPTN, UAP1, NME4, WIPI2, ANKRD44, EDC4, AGO2, ABCA12, PHKA1, ORMDL3, MAFF, TASOR, TNRC6C, CCN2, LATS1, DST, BAZ1B, GBF1, CHST3, MAP1LC3B, N4BP1, PRXL2C, CPPED1, SEPTIN11, HIVEP2,
RALGDS, ARID5B, IPO9, HNRNPD, TXLNB, CREG1, GALK2, TYRO3, GNPTAB, NFASC, RAB35, CYP51A1, ELF1, AUP1, TULP4, C5H22orf23, HSD17B4, ARMC1, ADAM19, MOSPD1, IPO11, EP400, EXOC7, PRP4K, LRR1,
ATP6V1D, GPR155, WBP1, VAMP4, TRA2A, DNAJC1, MEX3C, PARP4, LOC100624329, TCTN1, POLR2C, PCM1, EXOSC8, SERPINB8, DSC1, DNAJB9, SLC39A1, SSTR5, TIMM50, HEXD, SLC6A17, PSEN1, OMA1, RAB23, ADO,
SBF1, ATG5, CYP2A19, C1QTNF6, SYAP1, NUP214, ETV6, ATP6V1H, DIO2, XBP1, PPP1R12C, TGFBR1, MTHFD2L, DUSP12, BABAM1, RAI14, EPHB3, GART, TAOK3, XPOT, GULP1, IRF6, EPAS1, RNF19A, ANGPTL2,
ERI3, LRP12, SCARB1, CEP295, NEMP2, FAM171A1, STYX, CPT2, IREB2, RPE, SLC25A12, TTC9C, ZBTB44, TEC, TTI2, NAA16, FOXO4, EEFSEC, ITGB1BP1, ssc-miR-769-3p, AP1S2, RETSAT, TSFM, STAC3, SPPL3,
KLHL9, ANAPC13, USP4, KCTD3, MYOM2, SPINT2, LRRFIP1, MAP3K20, FZD10, UTS2, OGN, C1GALT1, SIM2, ATG13, SPOPL, SND1, MLIP, FAT2, RBM47, MORC3, COMT, CMTM6, SP3, SPNS1, MKRN1,
RBMS1, SEC63, NR1I2, RAB1A, PRR14L, MEOX2, PAFAH2, VDR, GALNT1, NDST2, RTN4R, PSMD7, MIR1343, SCLY, TEX2, IKZF5, CCDC125, KCTD9, SPATS2, SYT12, DYNLL2, PPP6R2, DONSON, RIPK4, H2AZ1,
CIDEA, MSL1, PDE5A, ACVR1B, GDAP2, K7GKB8_PIG, TYROBP, MBTPS2, AGT, FEM1C, ADSL, DRG1, TOP2B, VCAN, SHISA9, MIR1224, NAP1L1, NAA10, PPIH, BHLHE41, SECISBP2L, SLC39A7, F1RJS7_PIG, CEP192, ZYG11B,
NF1, SOCS5, EIF2D, RARG, TNKS, TRIM63, STOX2, EFL1, HIP1, COL18A1, CHIC1, ST3GAL3, ASAH1, KRT35, TJP2, XKR6, RBFOX2, ABHD13, ENTPD1, JPT2, TFAP2A, KLF12, TG, SLC20A2, LOC102164547,
ABHD4, ZBTB7B, RNF181, RAPGEFL1, BOD1, EBAG9, MYD88, SUSD6, ALDH4A1, F10, ITGAV, BRD3, RYBP, MRPL14, ZCCHC17, PDCD5, RNF145, CPD, RNF40, ACSL3, FMNL2, LOC100513346, AGPAT3, AHR, RPS6KB1,
A0A287AX26_PIG, CLIC5, JUNB, SLC25A29, MRPL38, PDPK1, ERFE, SUPT7L, ALOXE3, NEDD4L, UBE2A, NUP155, PHLDA2, ARHGEF9, ZNF644, DCTN5, MXD4, PABPC1L, PFKFB2, NRM, ANAPC1, SCPEP1, SERPINE1, ZBTB41, SMARCB1

Term: tongue epithelium
Identifier: BTO:0000992
Parent terms: is a epithelium; part of tongue
